Organism: Homo sapiens
Source: ChEA3 tissue library, ovary
Content: genes co-expressed with the factor in samples of this tissue

Co-expressed genes (300):
OR5P2, HEPACAM2, SLC17A8, MRRFP1, LUZP2, VWC2, SCN3A, IGHV3-35, ACRV1, MS4A6E, CRYZP2, TRIM60P14, NRBF2P4, NXPE2, CEP95, RP11-618I10.2, RP11-728L1.1, PRPF38AP2, HMGB1P1, MARK2P13, RP11-360K13.2, FNTAP1, RP11-286B5.1, MAGEC1, RP3-407E4.4,
RP11-621H8.2, RP11-66N5.2, EIF4A2P1, ANO2, RP11-629O19.1, TMIGD2, TEX13A, AC011330.5, RP3-476K8.4, NFYAP1, CASQ1, CTD-3107M8.1, CTD-2228K2.1, OR7E163P, CCL17, IQCF2, AC016561.1, RP11-1134I14.2, ESRRAP1, RP11-589F4.2, HMGB3P4, TCEA1P4, RP3-509I19.1, SLC47A1P1, HNRNPUP1,
CD200R1L, CCDC162P, EEF1DP7, TRIM31, RP11-583F2.1, PRIM1, RP11-337A23.5, AC002075.3, RP11-254B13.4, MTND4P14, DQX1, OSTCP5, RP11-400K9.2, RP11-214K3.5, IQSEC2, HNRNPA1P17, MED28P7, TBCAP1, CLHC1, AC006033.22, ENPP7P8, KRTAP5-11, DHRS4L1, AC005102.1, RP11-536P16.5,
KRTAP5-1, LIAS, SUGCT, CIP2A, DPY19L1P1, PEX5, AC092641.2, TEX56P, CABYR, GUSBP2, RP11-123K3.4, BPTF, LVRN, RP11-47F1.1, STKLD1, NBPF17P, IL17RB, ACOXL, RP11-795F19.5, FARP2, RP11-792A8.1, MTCO3P21, NXPE1, HNRNPKP5, PRLHR,
THSD7A, GTF2IP8, RP11-366M4.11, DRC1, SPATA31F2P, CAPN8, RP3-406A7.5, CNNM1, KRT17P4, GRIK1, RP11-23J9.7, USP30, CH17-39B16.5, AC068522.4, CALM2P3, HRC, OMG, RP11-460N11.2, PFN1P8, ATOH1, NPIPB15, NENFP1, RAB40AL, OR51V1, SLC25A24P2,
RP11-723O4.6, PLEKHA8P1, WDR27, OSTCP6, XAGE1A, AGBL3, TMPRSS11BNL, GPR78, RPS7P7, RP11-401E9.3, HTR7P1, RP11-219A15.1, CCDC144CP, RP11-51L5.5, RP11-358L22.2, RP11-726G1.1, TRIM60P19, HERC2P9, IMPG1, SHLD2P1, PRKCQ, CWF19L2, AC005488.11, FKBP6, RNF20,
IAPP, DYDC2, STYK1, OR7E37P, DNAH6, BMS1P9, RP11-74K11.1, AC108938.3, RP11-454P7.1, ZNG1E, OR6M2P, UNC45A, RGPD6, CEP170P1, ANKRD18B, UMOD, OPN1SW, PSG5, KIAA0586, OR10D4P, TMEM236, OR2L3, PNLIPRP2, ACOT1, OR7E1P,
ZNF859P, GJA10, PRSS55, RP11-510I21.1, KIR2DL2, CYP2A13, ANAPC1, DEFB108E, ACTN4P1, OR8H2, BTBD16, FAM186A, SLC5A4, POM121L2, CCR2, HNRNPA3P5, OR7E145P, KIR2DP1, NPIPB1P, TRIM49B, OR4C4P, RP11-585F1.6, CH17-132F21.4, DEFB107A, PRDM7,
RP11-707M1.9, MTCYBP3, GAPDHP32, SEC16B, SPATA9, FRG2EP, ANKRD20A2P, RP11-313I2.7, NUTM1, GOLGA8UP, OR56B4, MROH3P, BSPH1, NXF4, OR10G2, BTG4, AP3B2, GLYATL1P4, OR6Y1, OR14I1, NCAN, OR1L8, OCM, SPO11, OR10G3,
RP11-439M15.1, TEK, C5orf47, OR8U3, RP11-536C10.19, C5orf52, OR5AR1, GRXCR2, PGLYRP3, OR6B1, KCNIP2, LCE6A, ARHGEF33, DEFB127, RP11-632K20.7, RNF17, ZNF285CP, BCAS1, GOLGA8EP, HMGB1P10, OCM2, OR6N2, SMR3B, ERCC6, RESP18,
OR2L5, GPX5, PSKH2, OR1D4, TRIM43B, KRT39, ST13P12, CLK2P1, CH17-262O2.2, OR10G9, RP11-114H24.2, KIR2DL3, PRAMEF20, AC018892.8, GOLGA6B, ODAPH, NF1P7, OR4K15, OR4G2P, GOLGA8H, OR10J2P, DEFB116, RP11-137P24.5, OR1Q1, KIR3DL3,
OR1D5, FAM74A3, RP11-56P9.4, TRAJ50, CNTD1, AP000445.2, OR51F1, AC009237.10, ZNF840P, OR2J2, OR6K6, ZNF230, PSG7, RP1-200G19.1, KRTAP6-2, RP11-166N6.1, OR9G3P, PRAMEF22, RP11-88E18.1, GPHRA, KIR2DL4, OR1E2, TRAV8-7, SPDYE7P, FCRL1

Transcription factor: SOX30 (SRY-box transcription factor 30)
